Organism: Caenorhabditis elegans
Source: WormBase phenotype annotations

Genes whose perturbation gives this phenotype (35):
- arf-5 (ADP-ribosylation factor): (allele) WBPaper00037771
- atat-2 (Alpha-tubulin N-acetyltransferase 2): (allele) WBPaper00037771
- catp-1 (Cation-transporting P-type ATPase N-terminal domain-containing protein): (allele) WBPaper00059550; (RNAi) WBPaper00059550
- cdk-5 (Cyclin-dependent-like kinase 5): (allele) WBPaper00030893
- ddo-3 (D-aspartate oxidase 3): (allele) WBPaper00055548
- deg-1 (Degenerin deg-1): (allele) WBPaper00003408
- delm-1 (DEgenerin Linked to Mechanosensation): (allele) WBPaper00059013
- dig-1 (Mesocentin): (allele) WB:WBVar00090123; (allele) WB:WBVar00090493; (allele) WB:WBVar01473892
- eat-4 (Major facilitator superfamily (MFS) profile domain-containing protein;putative vesicular glutamate transporter eat-4): (allele) WBPaper00003408; (allele) WB:WBVar00000034
- eat-6 (Sodium/potassium-transporting ATPase subunit alpha): (allele) WBPaper00059550; (RNAi) WBPaper00059550
- F53A3.7 (DNL-type domain-containing protein): (RNAi) WBPaper00053156
- glr-1 (Glutamate receptor 1): (allele) WBPaper00032216; (allele) WBPaper00040733
- glr-2 (Glutamate receptor 2): (allele) WB:WBVar00000111
- itr-1 (Inositol 1,4,5-trisphosphate receptor itr-1): (allele) WBPaper00035170; (RNAi) WBPaper00035170
- kel-3 (BTB domain-containing protein): (allele) WBPaper00030893
- kvs-1 (BTB domain-containing protein): (RNAi) WBPaper00005801
- let-23 (Receptor tyrosine-protein kinase let-23;receptor protein-tyrosine kinase): (allele) WBPaper00037875
- let-60 (Ras protein let-60): (allele) WBPaper00037875
- lin-45 (Raf homolog serine/threonine-protein kinase): (allele) WBPaper00037875
- lrp-2 (EGF-like domain-containing protein): (allele) WBPaper00065287
- mboa-6 (Lysophospholipid acyltransferase 5): (RNAi) WBPaper00053156
- mec-12 (Detyrosinated tubulin alpha-3 chain): (allele) WB:WBVar00266542
- mec-17 (Alpha-tubulin N-acetyltransferase 1;N-acetyltransferase domain-containing protein): (allele) WBPaper00037771
- mpk-1 (Mitogen-activated protein kinase mpk-1): (allele) WBPaper00037875
- mps-1 (MiRP K channel accessory Subunit): (allele) WBPaper00033073; (RNAi) WBPaper00005801
- osm-3 (Osmotic avoidance abnormal protein 3): (allele) WBPaper00003408
- osm-9 (Ion transport domain-containing protein): (allele) WBPaper00002930
- R186.13 (ncRNA): (allele) WBPaper00033073
- shw-3 (BTB domain-containing protein): (allele) WBPaper00033073
- sol-1 (Suppressor of lurcher protein 1): (allele) WBPaper00006349
- stg-2 (STarGazin (mammalian calcium channel) homolog): (allele) WBPaper00032216
- tba-6 (Tubulin alpha chain): (allele) WBPaper00036195
- tba-9 (Tubulin alpha chain): (allele) WBPaper00036195
- tbb-4 (Tubulin beta-4 chain): (allele) WBPaper00036195
- tpa-1 (Protein kinase C-like 1): (allele) WBPaper00037875

Phenotype: nose touch defective
Animal fails to exhibit characteristic response after a nose-on collision with an object compared to control. In C. elegans, this is usually assayed with a hair or similar fiber. The nose is the anterior most tip of the animal.
Identifier: WBPhenotype:0001221
Parent terms: is a touch resistant; is a nose touch variant
